non-syndromic X-linked intellectual disability 58
Homo sapiens, Rat Genome Database disease ontology annotations

A non-syndromic X-linked intellectual disability characterized by mild to moderate intellectual disability and no consistent dysmorphic features that has material basis in hemizygous mutation in the TSPAN7 gene on chromosome Xp11.4.

Identifier: DOID:0112024
Synonyms: INTELLECTUAL DISABILITY, X-LINKED 58; MRX58; TSPAN7-RELATED CONDITION; XLID58; X-linked intellectual developmental disorder 58; X-linked mental retardation 58
Parent terms: is a non-syndromic X-linked intellectual disability; is a X-linked recessive disease
Evidence codes: EXP inferred from experiment; IAGP association of genotype and phenotype

Genes annotated directly (1):
- TSPAN7 (tetraspanin 7): EXP from CTD; IAGP from ClinVar; IAGP from OMIM; 1 more
